# phospholipid metabolic process (GO:0006644)

Organism: Mus musculus
Source: miEAA, GO Annotations indirect mature

microRNAs (41):
- mmu-miR-470-5p
- mmu-miR-3110-5p
- mmu-miR-709
- mmu-miR-3105-5p
- mmu-miR-5125
- mmu-miR-16-5p
- mmu-miR-149-5p
- mmu-miR-5110
- mmu-miR-758-3p
- mmu-miR-181a-5p
- mmu-miR-466h-3p
- mmu-miR-434-3p
- mmu-miR-3470b
- mmu-miR-19b-3p
- mmu-miR-692
- mmu-miR-433-3p
- mmu-miR-297a-5p
- mmu-miR-1971
- mmu-miR-377-3p
- mmu-miR-1264-3p
- mmu-miR-3059-5p
- mmu-miR-17-5p
- mmu-miR-7a-1-3p
- mmu-miR-124-3p
- mmu-miR-7a-2-3p
- mmu-miR-342-3p
- mmu-miR-150-5p
- mmu-miR-324-3p
- mmu-miR-21a-3p
- mmu-miR-5127
- mmu-miR-3082-5p
- mmu-miR-340-5p
- mmu-miR-1981-5p
- mmu-miR-686
- mmu-miR-30e-5p
- mmu-miR-9-5p
- mmu-miR-3087-3p
- mmu-miR-665-3p
- mmu-miR-3073a-5p
- mmu-miR-3473c
- mmu-miR-122-5p
